Organism: Rattus norvegicus
Source: Alliance of Genome Resources disease annotations
Evidence codes: IEA electronic annotation

Associated genes (1):
- Spata22 (spermatogenesis associated 22): implicated via orthology, IEA based on SPATA22 (Hsa)

Disease: spermatogenic failure 96
A spermatogenic failure characterized by male infertility due to nonobstructive azoospermia with reduced numbers of spermatocytes and no spermatids seen in testicular tissue, resulting from apparent arrest of spermatogenesis at the zygotene stage, that has material basis in homozygous mutation in the SPATA22 gene on chromosome 17p13.
Identifier: DOID:0070725
Synonyms: SPGF96
Parent terms: is a autosomal recessive disease; is a spermatogenic failure
